# Bilateral talipes equinovarus

Organism: Homo sapiens
Source: Human Phenotype Ontology gene annotations

Bilateral clubfoot deformity.

Genes with this phenotype in their diseases (52):
- GDF5 (growth differentiation factor 5): brachydactyly type A1C (OMIM:615072, 2/4)
- SLC26A2 (solute carrier family 26 member 2): Atelosteogenesis type II (ORPHA:56304, frequent); Multiple epiphyseal dysplasia type 4 (ORPHA:93307, frequent)
- GON4L (gon-4 like): Li-Takada-Miyake syndrome (OMIM:621212, 1/3)
- MAPK1 (mitogen-activated protein kinase 1): Noonan syndrome 13 (OMIM:619087, 1/7)
- GLDN (gliomedin): lethal congenital contracture syndrome 11 (OMIM:617194, 1/6)
- MFSD2A (MFSD2 lysolipid transporter A, lysophospholipid): microcephaly 15, primary, autosomal recessive (OMIM:616486, 2/3)
- MAN2B1 (mannosidase alpha class 2B member 1): Alpha-mannosidosis, infantile form (ORPHA:309282, occasional)
- MYT1L (myelin transcription factor 1 like): intellectual developmental disorder, autosomal dominant 39 (OMIM:616521, 1/9)
- TRPM3 (transient receptor potential cation channel subfamily M member 3): neurodevelopmental disorder with hypotonia, dysmorphic facies, and skeletal anomalies, with or without seizures (OMIM:620224, 2/8)
- PIGL (phosphatidylinositol glycan anchor biosynthesis class L): CHIME syndrome (OMIM:280000, 2/8)
- PIEZO2 (piezo type mechanosensitive ion channel component 2): arthrogryposis- oculomotor limitation-electroretinal anomalies syndrome (OMIM:108145, 1/3); Arthrogryposis-oculomotor limitation-electroretinal anomalies syndrome (ORPHA:1154, frequent)
- DSE (dermatan sulfate epimerase): Ehlers-Danlos syndrome, musculocontractural type 2 (OMIM:615539, 1/1)
- RSPO2 (R-spondin 2): Humerofemoral Hypoplasia with Radiotibial Ray Deficiency (OMIM:618022, 1/4)
- GLB1 (galactosidase beta 1): mucopolysaccharidosis type 4B (OMIM:253010, 2/9)
- TWIST1 (twist family bHLH transcription factor 1): Sweeney-Cox syndrome (OMIM:617746, 1/2)
- YME1L1 (YME1 like 1 ATPase): optic atrophy 11 (OMIM:617302, 1/4)
- DHCR24 (24-dehydrocholesterol reductase): desmosterolosis (OMIM:602398, 1/2)
- GDAP1 (ganglioside induced differentiation associated protein 1): Charcot-Marie-Tooth disease type 4A (ORPHA:99948, frequent)
- B3GALT6 (beta-1,3-galactosyltransferase 6): Al-Gazali Syndrome (OMIM:609465, 1/1)
- PSAT1 (phosphoserine aminotransferase 1): Phosphoserine aminotransferase deficiency, infantile/juvenile form (ORPHA:284417, occasional)
- SLC35D1 (solute carrier family 35 member D1): schneckenbecken dysplasia (OMIM:269250, 1/2)
- EBP (EBP cholestenol delta-isomerase): X-linked chondrodysplasia punctata 2 (OMIM:302960, 1/8)
- PLOD3 (procollagen-lysine,2-oxoglutarate 5-dioxygenase 3): bone fragility with contractures, arterial rupture, and deafness (OMIM:612394, 1/1)
- SATB2 (SATB homeobox 2): SATB2-associated syndrome due to a chromosomal rearrangement (ORPHA:251028, frequent)
- BMPR1B (bone morphogenetic protein receptor type 1B): acromesomelic dysplasia 3 (OMIM:609441, 1/1)
- CNTNAP1 (contactin associated protein 1): congenital hypomyelinating neuropathy 3 (OMIM:618186, 1/3)
- CHD7 (chromodomain helicase DNA binding protein 7): CHARGE syndrome (OMIM:214800, 2/3)
- SNRPN (small nuclear ribonucleoprotein polypeptide N): Prader-Willi syndrome due to translocation (ORPHA:177907, occasional)
- PRUNE1 (prune exopolyphosphatase 1): PRUNE1-related neurological syndrome (ORPHA:544469, occasional)
- DST (dystonin): lethal congenital contracture syndrome 12 (OMIM:621511, 3/3); congenital myopathy 29 (OMIM:621510, 1/1)
- PITX1 (paired like homeodomain 1): clubfoot (OMIM:119800, 11/12)
- RAB11B (RAB11B, member RAS oncogene family): neurodevelopmental disorder with ataxic gait, absent speech, and decreased cortical white matter (OMIM:617807, 1/5)
- CCNQ (cyclin Q): syndactyly-telecanthus-anogenital and renal malformations syndrome (OMIM:300707, 1/1)
- UBE2A (ubiquitin conjugating enzyme E2 A): X-linked intellectual disability, Nascimento type (ORPHA:163956, occasional)
- SYNE1 (spectrin repeat containing nuclear envelope protein 1): Autosomal recessive myogenic arthrogryposis multiplex congenita (ORPHA:319332, very frequent); arthrogryposis multiplex congenita 3, myogenic type (OMIM:618484, 2/2)
- SH3PXD2B (SH3 and PX domains 2B): Frank-Ter Haar syndrome (OMIM:249420, 1/1)
- CTU2 (cytosolic thiouridylase subunit 2): microcephaly, facial dysmorphism, renal agenesis, and ambiguous genitalia syndrome (OMIM:618142, 1/3)
- VANGL1 (VANGL planar cell polarity protein 1): familial caudal dysgenesis (OMIM:600145, 1/4)
- STAC3 (SH3 and cysteine rich domain 3): Bailey-Bloch congenital myopathy (OMIM:255995, 2/2)
- RBM10 (RNA binding motif protein 10): TARP syndrome (OMIM:311900, 1/3)
- CTNNA2 (catenin alpha 2): cortical dysplasia, complex, with other brain malformations 9 (OMIM:618174, 1/7)
- SOX9 (SRY-box transcription factor 9): campomelic dysplasia (OMIM:114290, 3/6)
- FANCL (FA complementation group L): Fanconi anemia complementation group L (OMIM:614083, 1/3)
- SCN4A (sodium voltage-gated channel alpha subunit 4): paramyotonia congenita of Von Eulenburg (OMIM:168300, 1/1)
- CLCN3 (Cl-/H+ antiporter 3): neurodevelopmental disorder with hypotonia and brain abnormalities (OMIM:619512, 1/11)
- COL3A1 (collagen type III alpha 1 chain): polymicrogyria with or without vascular-type Ehlers-Danlos syndrome (OMIM:618343, 1/1)
- ABHD16A (abhydrolase domain containing 16A, phospholipase): spastic paraplegia 86, autosomal recessive (OMIM:619735, 1/4)
- KCNK3 (potassium two pore domain channel subfamily K member 3): developmental delay with sleep apnea (OMIM:621402, 2/5)
- PI4KA (phosphatidylinositol 4-kinase alpha): Gastrointestinal Defects and Immunodeficiency Syndrome 2 (OMIM:619708, 3/14)
- MAN2C1 (mannosidase alpha class 2C member 1): congenital disorder of deglycosylation 2 (OMIM:619775, 1/4)
- SYT1 (synaptotagmin 1): Infantile hypotonia-oculomotor anomalies-hyperkinetic movements-developmental delay syndrome (ORPHA:522077, occasional)
- ZIC3 (Zic family zinc finger 3): heterotaxy, visceral, 1, X-linked (OMIM:306955, 2/13)

Genes in whose patients this phenotype was looked for and not seen (1):
- WBP4 (WW domain binding protein 4): NEURODEVELOPMENTAL DISORDER WITH HYPOTONIA, FEEDING DIFFICULTIES, FACIAL DYSMORPHISM, AND BRAIN ABNORMALITIES (OMIM:620852, 0/4)

Identifier: HP:0001776
Synonyms: Bilateral clubfeet; Bilateral clubfoot; Club foot on both sides
Parent terms: is a Talipes equinovarus
